Organism: Homo sapiens
Source: DGIdb

Targets (10):
- BAZ2B (bromodomain adjacent to zinc finger domain 2B): DTC
- GNAS (GNAS complex locus): DTC
- KDM4A (lysine demethylase 4A): DTC
- KDM4E (lysine demethylase 4E): DTC
- MAPT (microtubule associated protein tau): DTC
- POLB (DNA polymerase beta): DTC
- POLH (DNA polymerase eta): DTC
- POLK (DNA polymerase kappa): DTC
- SMAD3 (SMAD family member 3): DTC
- XBP1 (X-box binding protein 1): DTC

Compound: GARCINONE E
